Set: lateral part of r1B
Species: Mus musculus
Database: Enrichr library Allen Brain Atlas
Set type: genes expressed above or below the brain average in a brain structure
Resource: http://www.brain-map.org/

Up-regulated or higher (301):
Or51i1, C19ORF81, Rraga, Lrrc58, Ihh, Comtd1, Slc34a3, Pcbd1, Cdv3, Klhl38, Slc35e3, Coro2a, Hsdl1, S100a10, ACSM2A, Cngb3, Tespa1, Ppef1, Galk1, Scamp1, Bgn, Retsat, Mcam, Fchsd2, Npas1,
Slc18a2, Gpaa1, Lsm5, Larp4, Cdx4, Rrh, Crebl2, Il20ra, Styk1, Ctse, Cdk1, Lrig3, Bcam, Pign, Serpine1, Prdx1, Vtn, Angpt4, Scml4, Exd1, Samhd1, Slc5a11, Acadl, Ghdc, Gpc5,
Sytl1, Nkain4, Cd84, Bche, Gal, Gpx3, Scgb3a1, Tmem41a, Rab33b, Slc4a9, Osgin2, Aktip, Itga8, Tmigd1, Slc31a1, Hectd3, Ubd, Plcxd3, Slc13a1, Fignl1, C11ORF74, Crip3, Xaf1, Rasip1, Sostdc1,
Phox2a, Ldlrad3, Armcx6, Spaca3, Tecta, Slc18a3, Scn3a, Mfng, Egflam, Plxna1, Fen1, Hsd17b2, Ubfd1, Eya2, Lgr4, Sync, Reg3a, Rcan3, Pgm1, Tspan12, Mvd, Ddc, Ptger2, Stat2, Rps18,
Pdcl3, Lrrtm2, Gfra4, Tnks, Prr5l, Nup42, Taf5, Alg2, Igsf10, Smad9, Sncg, C10ORF76, Ugt1a6a, Kcnq4, Il1rl1, Wnt2, Isl2, Igsf5, Lims1, Snx30, Slc38a11, Dipk1a, Gsdme, Prkn, Abca1,
Dennd1b, Acly, Ptov1, Trim7, Irx4, Rac3, Dse, Panx1, Rida, Ppp2r2d, Mrgpre, Rbm3, Myh3, Clec12b, Cacybp, Ovch2, Mab21l1, Cbfb, Phox2b, Nenf, Fabp5, Tns1, Ush2a, Kcna7, Ahnak,
Tram1, Idh1, Igfbp3, Hsf2bp, Vamp4, Anxa1, Mettl27, S100a9, Itpkc, Tspan6, Surf2, Ankk1, Iars2, Angptl3, Hcfc1r1, Cd151, Prkar2a, Heatr5a, Rlim, Kcng2, Zfp36, Ttc9c, Tph2, KIAA0430, Calcb,
Hspb8, Plekhh2, Cyth4, Lgals2, Ubr1, P2ry13, Nhlh2, Adamts2, Lrrc69, Unc5cl, Plin3, Amigo3, Dbh, Stbd1, Tgfbr2, Plekhn1, UGT1A4, Tonsl, Fndc8, Pax7, Hsf5, Fancm, Calcr, Spsb2, Arl9,
Tuft1, Coxfa4l2, Ccdc51, Asb4, Mto1, Tinagl1, Frrs1, Enox2, Actbl2, C2ORF49, Ttc23l, C6ORF118, Nox4, Eef1e1, Mettl4, Anxa2, Maoa, Itm2a, TAS2R60, P2rx3, Klrg2, Il12a, Gjd3, Usp18, Kdm2b,
Cst6, Cdc25a, Cd177, En1, Ebpl, Hcrtr1, Upp2, Mrpl33, P2rx5, Ngfr, Dnpep, Ovgp1, Cgref1, Atic, Mrpl41, Ube2u, C5ORF45, Nt5c1a, Sall1, Kif16b, Itpkb, Suv39h2, Awat2, Usp6nl, Kcnj1,
Gsdmd, E4f1, Marchf3, CSHL1, Apoh, Idi1, Plin2, Peg10, Lyzl4, Adora3, Slc6a20b, S100a13, Vegfd, C5ORF28, Slc10a4, Ehd4, Tff3, Fgfr1, Eya3, Dock11, Slc9d1, Slc6a2, ZNF595, Sc5d, Mnx1,
Fkbp11, Nsdhl, Clcn5, Nfkbib, Scn9a, Emx2, Scrt2, Pcgf5, Lrsam1, Or13d1, Trim36, Pafah1b3, Rgs17, Sec23a, Bpifc, Batf, Kcnk5, Usp39, Slc7a7, Rpa2, Fyttd1, Pgm3, Lipm, Vat1, Enpp4,
Pfdn4

Down-regulated or lower (300):
Synpo, Mrps31, Abl2, Dagla, Gda, Egr3, Peli1, Cyp1a1, Dio2, Bahcc1, Ube2o, Ptgs2, Reln, Polq, Cry2, Ets2, Kcnmb4, Ncor1, Camk2a, Lgals12, Il6ra, Vkorc1, Pex11a, Itpr1, Gpatch8,
Ccng1, Lgr5, Lmo7, Fos, Zbtb7b, Raver2, Hrh2, Hes5, Chrm1, Cntnap3, Paics, Pcdhgc5, Srsf4, Arhgap20, Parp1, Adamts12, Trps1, Rasal2, Adra2b, Per1, Ivns1abp, Slpi, Rin2, Tmem198, Tctn2,
Fzd3, Cyria, Epcam, Lhx6, Clps, Ythdc1, Myl12b, Trim11, F13a1, Egr4, Grk5, Lama4, Dscaml1, Apbb3, Igsf21, Ascl2, Ubl4a, Cinp, Ca8, Tex28, Itm2b, Tmem38a, E2f5, Slc17a4, Celf2,
Slc37a1, Tbc1d21, Fras1, Trpc5, Osbpl3, Rnps1, P2ry1, Arl4a, C4ORF17, Htatsf1, Ccdc86, Oit3, Avpr1a, Serpina11, Ankrd34a, Bhlhe40, Sipa1l1, Ror2, Pcsk4, Osbpl1a, Smtnl2, Cst11, Ptpn2, Pcdhgb6, Dgkg,
Prap1, Plk5, Acap2, Pknox2, Tbx10, Hspa12b, Rmnd5b, Sidt1, Casp8ap2, Cpa5, Rfx3, Adam11, Hand1, Ppp3ca, Cdk5r1, Npy, Arpp21, Fjx1, Prpf38b, KIAA1211L, Rgs4, Grtp1, Iyd, Kcnip2, Slc10a1,
Alkbh8, Matn2, Fbxl7, Pcdhb5, Cd300lg, Wnt3, Pcdhga11, Snx33, C8ORF46, Hivep3, Mkln1, Eps8l1, Arf3, Traip, Cdon, Calhm5, Col19a1, Dhx8, Usp16, Zfp879, Sltm, Ccnd1, Vash1, Plk2, Ndst1,
Hspa1l, Ryr1, Kcnf1, Bsx, DEFB116, Smpd3, Nptx2, Arx, Syt16, C9ORF131, Il34, Vil1, Cck, Unc93a, Cxcl14, Rtn4rl1, Galnt14, Twf2, Cradd, Cpa3, Slc33a2, Prkce, Srbd1, Mef2c, Eif2s1,
Ptpn7, Ppp1r16a, Atoh8, Pag1, Sec63, Dytn, Zfp148, FCGR1A, Cish, Amotl1, Rgs12, Nt5dc3, Twist2, Llgl2, Wnt10a, P2ry6, Cyp17a1, Hsd17b14, Dtx2, Gpr33, Tmem220, Susd4, Pard6b, Dennd10, Dkk2,
Heatr1, H2ac15, Gabra4, Zfp346, Acvr1c, Dpy19l3, Calb1, Tiam1, Inmt, Slc1a2, Hes1, Marchf4, Hmgb4, Coq8b, Ksr1, Gpr35, Hnrnpc, Blvrb, Gng10, Hsd3b7, Dlg3, Trip13, Aup1, Lin9, Id3,
Dlgap1, Mpv17l, Tyrp1, Foxl1, Shmt1, Abhd12b, Slc6a6, Slit3, Ccdc57, Gpr155, Rnf121, Rhobtb2, ISY1-RAB43, Senp3, Dusp6, Tmem54, Tnfaip2, ZNF729, Gadd45b, C9ORF117, Islr2, Myo9b, Snapc2, Egln1, Grb7,
UGT2B7, C9ORF40, Pde9a, Sectm1b, Cnot6l, KIAA0247, Ap4m1, Arhgap19, Tiam2, Smagp, Prss50, Mpig6b, Thrb, Wbp2nl, Anks1b, Limk1, Csrnp2, Hlf, Hdgfl2, Tceal7, Rflnb, Reep2, Hivep2, Mtmr12, C14ORF180,
Alx1, Slc16a13, Crhr2, Lhx2, Rorb, Tac2, Cyb561d1, Ahctf1, Gtf3c5, Ust, Npy1r, Aco1, Ramp1, Tpm3, Foxg1, Lypd4, Pcdh8, Rpp21, Zmym2, Cnot8, Rp1l1, L3mbtl3, Shank3, Ralgapb, Sgip1
